# congestive

Organism: Homo sapiens
Source: Harmonizome dataset GeneRIF Biological Term Annotations
Set type: biological term
Association: gene-biological term associations from literature-supported statements describing functions of genes
Measurement: association by literature curation

Genes (48):
- ADCY6 (adenylate cyclase 6)
- CTF1 (cardiotrophin 1)
- SLC7A1 (solute carrier family 7 member 1)
- AGTR1 (angiotensin II receptor type 1)
- GJA1 (gap junction protein alpha 1)
- ACE (angiotensin I converting enzyme)
- IL18 (interleukin 18)
- NOS3 (nitric oxide synthase 3)
- PTH (parathyroid hormone)
- MMP1 (matrix metallopeptidase 1)
- CYP27B1 (cytochrome P450 family 27 subfamily B member 1)
- SCN5A (sodium voltage-gated channel alpha subunit 5)
- HSPA1B (heat shock protein family A (Hsp70) member 1B)
- TTR (transthyretin)
- EDNRB (endothelin receptor type B)
- TNF (tumor necrosis factor)
- ALMS1 (ALMS1 centrosome and basal body associated protein)
- ALB (albumin)
- LEPQTL1 (Leptin, serum levels of)
- AMPD1 (adenosine monophosphate deaminase 1)
- ACE2 (angiotensin converting enzyme 2)
- IL6ST (interleukin 6 cytokine family signal transducer)
- AGTR2 (angiotensin II receptor type 2)
- EDNRA (endothelin receptor type A)
- NPPA (natriuretic peptide A)
- DDAH1 (dimethylarginine dimethylaminohydrolase 1)
- FGF23 (fibroblast growth factor 23)
- EDN1 (endothelin 1)
- KCNJ11 (potassium inwardly rectifying channel subfamily J member 11)
- UTS2 (urotensin 2)
- PLN (phospholamban)
- NPPB (natriuretic peptide B)
- ADRB2 (adrenoceptor beta 2)
- BSG (basigin (Ok blood group))
- TJP1 (tight junction protein 1)
- TIMP4 (TIMP metallopeptidase inhibitor 4)
- TIMP3 (TIMP metallopeptidase inhibitor 3)
- MMP9 (matrix metallopeptidase 9)
- EIF2AK2 (eukaryotic translation initiation factor 2 alpha kinase 2)
- CHI3L1 (chitinase 3 like 1)
- TNFRSF1B (TNF receptor superfamily member 1B)
- CST3 (cystatin C)
- ADM (adrenomedullin)
- PTHLH (parathyroid hormone like hormone)
- AQP2 (aquaporin 2)
- ADRB1 (adrenoceptor beta 1)
- ADIPOQ (adiponectin, C1Q and collagen domain containing)
- IL6 (interleukin 6)
